# ZNF878 (zinc finger protein 878)

Organism: Homo sapiens
Source: ChEA3 tissue library, lung
Content: genes co-expressed with the factor in samples of this tissue

Co-expressed genes (300):
RNASEH1P2, MRM2, CTD-2006C1.10, LAP3P1, OR7E2P, CTC-575C13.3, ZNF847P, RP11-462B18.1, ATP5MGP2, DPH3P1, RPS6P7, DBF4P1, GMNN, RFC2, SDHDP1, RP11-670E13.3, DUTP7, MTND3P25, Z69890.1, FXNP1, GPHB5, HMGB1P46, NXNL1, RP11-477G18.2, RP11-550C4.4,
RP11-659G9.1, RP11-430C1.2, RPL21P132, RP1-95L4.3, PSMC2, VN1R46P, RP11-95I19.1, RP11-746P2.3, RFC4, RP11-481A20.10, ATG4AP1, MRPL15, PRDX2, TRIP13, MRPL35P1, RPL5P3, GLUD1P5, PSMA2, RAPSN, CFAP144P1, RP11-570J4.1, RPS24P7, AC226119.4, RP11-359H18.2, PSMC1P12,
BCRP5, RP11-744K17.3, RPL10AP3, TVP23BP1, RP11-724O16.1, KRT18P56, OSTF1P1, DDX56, RP11-255E6.5, RIOK2, STYXL1, PSMC3IP, HAUS1, RP1-89D4.1, ZNF670, PRDX2P1, RNASEH2A, BRI3P1, POLD2, CYP4F32P, SAAL1, PSMA6P4, TMEM218, TIMM21, RPS2P32,
MRPS24, PDCD6, THAP10, BMS1P15, ARL4A, RP11-30K9.7, RP11-710E1.1, PSMC1, RANP1, NPM1P41, ZNF887P, PSMG3, RP11-268I9.1, RP11-51F16.9, RP11-106D4.3, TNFRSF6B, NAA20, AC104304.4, KRT8P51, AC007560.1, AP000797.1, GGCT, ULBP2, EEF1DP4, H2AZ1,
PSMC1P1, KRT18P4, PSMB1, RPL7P54, RP11-886H22.1, IFTAP, EIF6, XAGE1B, RP11-529A4.7, NUTF2P2, MPHOSPH6, RPA3, NCOR1P2, BANF1, ANAPC10, TAF9, RPP40, LIN7B, EEF1B2P7, XAGE1A, MRPL11, EEF1E1, PSMB3, GOLM2P1, RP11-26J3.4,
MRPL21, RP11-345J4.5, RP11-575C1.1, PHLDA2, COXFA4, MRPL48P1, KLHL38, RP11-136C24.3, PSMA2P2, ADIRF, CYCS, PPP1R1C, SNRPC, CAPZA2, KRT8P17, NUBP1, NDUFA13, COQ3, BMS1P10, HNRNPKP5, RP11-252P18.1, RP4-781L3.1, PSMB5, CTD-2012J19.2, FOSL1,
SLC25A5, NGDN, ATPSCKMT, GCAT, RPL7P15, SSTR4, MRPL13, BUD31, COMMD5, PSMA1, MICOS13, NPM1P19, CBX3, RPL26L1, UMPS, OCIAD2, RBPJP6, RPL7L1P5, RP11-274J15.2, TAFA3, MRPL16, AC079834.1, RP9P, PRDX3, GRPEL1,
ZNRD2, EIF2S1, ZNF815P, SNRNP25, IDH3B, FAM32A, ZNF138, TIMM23, ASF1A, RP11-686D22.3, GADD45GIP1, DEFB124, WDR83OS, RP11-371E8.4, PTS, YAE1, TXNDC9, NDUFS8, RHEBP2, NEDD8, TRAPPC2B, SBDS, KRABD1, PMS2P10, RP11-281O15.7,
RP11-382N13.3, NUDCD1, RPL32P31, SNW1, MRPL58, KCTD14, RPL7AP34, CTAGE16P, RP11-111K18.1, MRPS9, BNIP3P17, MTCP1, LSM5, BIK, TCEAL1, PSMG1, TRAPPC4, ARMCX5, MPV17L2, COPS8, DYNC1I2P1, PSMD14, FBXO4, MTCH2, PSMA3,
PSMC3, RUVBL2, POLR2G, SLC22A1, TEX30, NPM1P10, RP11-686D22.7, CYC1, QDPR, ECE2, PDZD11, REXO2, FARSA, PMAIP1, AC090602.2, RP4-620F22.3, MRPL22, DCAF13, VTA1, LAGE3, RPS15AP38, STEAP1B, CDKN3, CD320, NUP42,
RP11-713H12.2, ATRAID, DHFRP1, MRPL36, RPL29P23, LRRC34, PSPHP1, TH, BUD23, FUCA2, LIPT2, NMRAL1, ZNF702P, KDELR2, SDHD, AIMP2, RP11-509M23.1, MRPL27, TAF7L, SLC35F2, IFITM9P, DCUN1D5, EIF4A3, PSMA7, NDUFAB1,
POLR1F, PAK1IP1, RP11-313M3.1, PET117, LYSET, MTFR2, TXNL1, RHEBP1, MMADHC, C4orf46, VN1R2, RPL9P5, MRPL54, ZNF85, SKA3, ATP5MC1, CLP1, RPL23AP25, C11orf98, ZNF805, PPIAP21, MORF4L2, MICOS10P3, ALMS1P1, RP11-411G2.1
